Relations of Homo sapiens IGLC3 in curated interaction databases, through Pathway Commons

IGLC3 interacts with BAG1 (BioGRID) [PMID 34428256]; C1QBP (IntAct) [PMID 28565870]; CSAG1 (IntAct) [PMID 32761762]; CSAG2 (IntAct) [PMID 32761762]; CSAG3 (IntAct) [PMID 32761762]; DDX31 (IntAct) [PMID 28514442]; ENG (IntAct) [PMID 31540324]; FANCD2 (BioGRID) [PMID 31180492]; IGLL5 (IntAct/BioGRID) [PMID 28514442]; KPNA4 (IntAct) [PMID 22810585]; NFKB1 (IntAct) [PMID 25609649]; PRPF8 (BioGRID) [PMID 28515276]; SNX27 (IntAct) [PMID 28514442].
IGLC3 is in a complex with IGHA1 (IntAct) [PMID 14681455, 20176268]; IGHA2 (IntAct) [PMID 14681455, 20176268]; IGHD (IntAct) [PMID 14681455, 20176268]; IGHE (IntAct) [PMID 14681455, 20176268]; IGHG1 (IntAct) [PMID 9530559, 14681455, 20176268, 22839360]; IGHG2 (IntAct) [PMID 14681455, 20176268]; IGHG3 (IntAct) [PMID 14681455, 20176268]; IGHG4 (IntAct) [PMID 14681455, 20176268]; IGHM (IntAct) [PMID 14681455, 20176268].